Organism: Pseudomonas aeruginosa PAO1
Source: Gene Ontology annotations
Aspect: molecular function
Evidence codes: IBA biological aspect of ancestor; IEA electronic annotation

Genes annotated directly (2):
- PA0832 (hypothetical protein): enables, IBA
- PA1813: enables, IEA; IBA

GO term: hydroxyacylglutathione hydrolase activity
Catalysis of the reaction: an S-(2-hydroxyacyl)glutathione + H2O = a 2-hydroxy carboxylate + glutathione + H+.
Identifier: GO:0004416
Parent terms: is a thiolester hydrolase activity
